Organism: Homo sapiens
Source: DisGeNET, all sources
Class: Neoplastic Process

Score below 0.1, mostly text-mined (44):
- MGMT (O-6-methylguanine-DNA methyltransferase)
- IDH1 (isocitrate dehydrogenase (NADP(+)) 1)
- CCK (cholecystokinin)
- SOX2 (SRY-box transcription factor 2)
- AIF1 (allograft inflammatory factor 1)
- AKT1 (AKT serine/threonine kinase 1)
- BRAF (B-Raf proto-oncogene, serine/threonine kinase)
- TSPO (translocator protein)
- CCKBR (cholecystokinin B receptor)
- CD70 (CD70 molecule)
- CDK4 (cyclin dependent kinase 4)
- CTNNB1 (catenin beta 1)
- CYP3A4 (cytochrome P450 family 3 subfamily A member 4)
- DCK (deoxycytidine kinase)
- ESR1 (estrogen receptor 1)
- GFAP (glial fibrillary acidic protein)
- GJA1 (gap junction protein alpha 1)
- H3-3A (H3.3 histone A)
- H3-3B (H3.3 histone B)
- IDH2 (isocitrate dehydrogenase (NADP(+)) 2)
- IL2 (interleukin 2)
- MDM2 (MDM2 proto-oncogene)
- GNE (glucosamine (UDP-N-acetyl)-2-epimerase/N-acetylmannosamine kinase)
- PDGFRA (platelet derived growth factor receptor alpha)
- PIK3CA (phosphatidylinositol-4,5-bisphosphate 3-kinase catalytic subunit alpha)
- PIK3CB (phosphatidylinositol-4,5-bisphosphate 3-kinase catalytic subunit beta)
- PIK3CD (phosphatidylinositol-4,5-bisphosphate 3-kinase catalytic subunit delta)
- PIK3CG (phosphatidylinositol-4,5-bisphosphate 3-kinase catalytic subunit gamma)
- PLAU (plasminogen activator, urokinase)
- PTEN (phosphatase and tensin homolog)
- CCL2 (C-C motif chemokine ligand 2)
- ADAM17 (ADAM metallopeptidase domain 17)
- TFPI (tissue factor pathway inhibitor)
- TP53 (tumor protein p53)
- TTC4 (tetratricopeptide repeat domain 4)
- VEGFA (vascular endothelial growth factor A)
- TNFRSF6B (TNF receptor superfamily member 6b)
- PROM1 (prominin 1)
- AIFM1 (apoptosis inducing factor mitochondria associated 1)
- PPIG (peptidylprolyl isomerase G)
- LHFPL6 (LHFPL tetraspan subfamily member 6)
- TNFRSF12A (TNF receptor superfamily member 12A)
- STOML3 (stomatin like 3)
- FREM2 (FRAS1 related extracellular matrix 2)

Disease: Adult Gliosarcoma
UMLS: C1541317
